# response to ozone (GO:0010193)

Organism: Arabidopsis thaliana
Source: miEAA, GO Annotations indirect mature

microRNAs (3):
ath-miR398a-3p, ath-miR398b-3p, ath-miR398c-3p
